Gene set: POLE2
Species: Homo sapiens
Database: Enrichr library BioPlex 2017
Set type: proteins that physically interact with the named protein or belong to its complex
Resource: http://bioplex.hms.harvard.edu/

Genes (17):
- ARL4C (ARF like GTPase 4C)
- BMERB1 (bMERB domain containing 1)
- C6orf141 (chromosome 6 open reading frame 141)
- CD79B (CD79b molecule)
- CYP4F12 (cytochrome P450 family 4 subfamily F member 12)
- DNAJC7 (DnaJ heat shock protein family (Hsp40) member C7)
- KLK11 (kallikrein related peptidase 11)
- KLK5 (kallikrein related peptidase 5)
- LGALS7 (galectin 7)
- LRRC46 (leucine rich repeat containing 46)
- POLE (DNA polymerase epsilon, catalytic subunit)
- POLE3 (DNA polymerase epsilon 3, accessory subunit)
- POLE4 (DNA polymerase epsilon 4, accessory subunit)
- RPL28 (ribosomal protein L28)
- SNX21 (sorting nexin family member 21)
- TENT5A (terminal nucleotidyltransferase 5A)
- ZBTB21 (zinc finger and BTB domain containing 21)
